Set: bulimia
Species: Homo sapiens
Database: Harmonizome dataset GWASdb SNP-Phenotype Associations
Description: A form of anomalous eating behavior characterized by binge eating is followed by self-induced vomiting or other compensatory behavior intended to prevent weight gain (purging, fasting or exercising or a combination of these). (Human Phenotype Ontology, HP_0100739)
Link: http://jjwanglab.org/gwasdb/gwasdb2/gwasdb2/go_trait/HP:0100739
Set type: phenotype
Association: gene-phenotype associations by manual GWAS curation
Measurement: genetic association by data aggregation from genome-wide association and other genetic association studies

Genes (23):
- NKAIN3 (sodium/potassium transporting ATPase interacting 3)
- CHODL (chondrolectin)
- PERP (p53 apoptosis effector related to PMP22)
- DAB1 (DAB adaptor protein 1)
- CATSPER3 (cation channel sperm associated 3)
- LOC284395
- COL23A1 (collagen type XXIII alpha 1 chain)
- MAGI3 (membrane associated guanylate kinase, WW and PDZ domain containing 3)
- CCDC69 (coiled-coil domain containing 69)
- MSRA (methionine sulfoxide reductase A)
- KIF1B (kinesin family member 1B)
- ZC3HAV1 (zinc finger CCCH-type containing, antiviral 1)
- WWP2 (WW domain containing E3 ubiquitin protein ligase 2)
- DOCK2 (dedicator of cytokinesis 2)
- GIGYF1 (GRB10 interacting GYF protein 1)
- CCDC33 (coiled-coil domain containing 33)
- EXD2 (exonuclease 3'-5' domain containing 2)
- E2F2 (E2F transcription factor 2)
- GABPA (GA binding protein transcription factor subunit alpha)
- VILL (villin like)
- SGSM3 (small G protein signaling modulator 3)
- ZSCAN29 (zinc finger and SCAN domain containing 29)
- CCDC85C (coiled-coil domain containing 85C)
